Organism: Homo sapiens
Source: Harmonizome

## PMC1773546__F3
The key proinflammatory pathway induced by enteric pathogens results in nuclear factor kappa B (NFKB) mediated transcription of interleukin 8 (IL-8) (Pathway Figure Optical Character Recognition, )
Genes: ARF6, MYD88, TLR5, TRAF2, TRAF6

## PMC1397816__F5
Inhibition of Wnt signalling by a Fz-dependent pathway (Pathway Figure Optical Character Recognition, )
Genes: LRP5, LRP6, NLK

## PMC2879972__F4
Illustration of different mechanisms of MUC1 and MUC4 for the repression of apoptosis (Pathway Figure Optical Character Recognition, )
Genes: ERBB2, FADD, FGFR3, MUC1, MUC4

## PMC2933676__F3
The canonical Wnt signaling pathway (Pathway Figure Optical Character Recognition, )
Genes: AR, FZD4, LRP5, NDP, TEF

## PMC2717722__F2
Blocking the myostatin pathway (Pathway Figure Optical Character Recognition, )
Genes: SMAD2, SMAD3, SMAD4

## PMC2796113__F2
Models of Merlin-dependent membrane receptor distribution in flies and mammalian cells (Pathway Figure Optical Character Recognition, )
Genes: EGF, EGFR, NF2

## PMC2443854__F1
The Essential Components of Nodal SignalingTGFB proteins are synthesized as pre-pro-proteins requiring cleavage of the signal peptide (black) and prodomain (orange) prior to dimerization of active ligand (red diamonds) (Pathway Figure Optical Character Recognition, )
Genes: FOXH1, GDF1, NODAL, SMAD2, SMAD3, SMAD4

## PMC1383660__F6
Intracellular signalling pathways activated by leptin (Pathway Figure Optical Character Recognition, )
Genes: CEBPA, IRS1, IRS2, NPY, PDE3B, STAT3

## PMC2623309__F1
Multiple feedback loops of p53 pathway (Pathway Figure Optical Character Recognition, )
Genes: CCNG1, CDK2, MAPK14, MDM2, PTEN, SIAH1

## PMC2837360__F1
Canonical Wnt/Beta-catenin pathway (modified after ()) (Pathway Figure Optical Character Recognition, )
Genes: APC, DKK1, GSK3B, RSPO1

## PMC2743934__F8
Elongation Factor 2 and Fragile X Mental Retardation Protein Control the Dynamic Translation of Arc/Arg3.1 Essential for mGluR-LTD (Pathway Figure Optical Character Recognition, )
Genes: ARC, EEF2, EEF2K

## PMC2740411__F8
Transcriptional regulation of cell cycle arrest gene p21 by ZBTB5 (Pathway Figure Optical Character Recognition, )
Genes: BCOR, SP1, ZBTB5

## PMC1601946__F1
E3 ubiquitin ligases regulating the TGFB signaling pathway (Pathway Figure Optical Character Recognition, )
Genes: APC, ITCH, SMAD4, SMURF1, SMURF2, WWP1

## PMC2234385__F10
Model of TLR ligand activation of Kupffer cell-NK cell cross talk in co-culture (Pathway Figure Optical Character Recognition, )
Genes: LTA, MYD88, TLR2, TLR3, TLR4

## PMC2427336__F9
A schematic summarizing ER stress response pathways in cells compensating for deficiency of the ER stress response kinase, PERK (Pathway Figure Optical Character Recognition, )
Genes: ATF4, ATF6, XBP1

## PMC1839818__F8
Model of activation of the 5-ASA-induced checkpoint responses in colon cells (Pathway Figure Optical Character Recognition, )
Genes: ATR, CDC25C, RAD17

## PMC2930200__F1
Molecular machinery of myelin gene transcription in Schwann cells (Pathway Figure Optical Character Recognition, )
Genes: MBP, MPZ, SOX10, SOX2

## PMC2593565__F3
Epithelial barrier function by lactobacilli (Pathway Figure Optical Character Recognition, )
Genes: EGFR, LTA, MYD88, TLR2, TLR9

## PMC3059560__F1
Targeting the embryonic gene Cripto-1 in cancer and beyond (Pathway Figure Optical Character Recognition, )
Genes: C3, GPI, NODAL

## PMC2518687__S2
Total synthesis of rac-cinnabaramide A (4) (Pathway Figure Optical Character Recognition, )
Genes: HPD, PC, PPY

## PMC2342468__F1
Cardiac contraction, relaxation and rate by the endothelial nitric oxide synthase (eNOS): lessons from genetically modified mice (Pathway Figure Optical Character Recognition, )
Genes: PLN, RYR2, TNC

## PMC3101847__F1
Pathways that regulate aging (Pathway Figure Optical Character Recognition, )
Genes: RHEB, TSC1, TSC2

## PMC2693146__F8
Model depicting the dual role of cGKI in BMP signalling pathway cGKI regulates BMP signalling through (light blue) modulation of BMP receptors at the cell surface and enhancement of R-Smad phosphorylation and thus Smad activation (Pathway Figure Optical Character Recognition, )
Genes: BMP2, ID1, SMAD4

## PMC3175563__F6
Proposed mechanism of mechanical stress-induced activation of EGFR pathway in murine tracheal epithelial cells (Pathway Figure Optical Character Recognition, )
Genes: EGF, EGFR, HBEGF, TGFA

## PMC1169236__F2
Metabolic reconstructions of the polyamine pathway based upon pam and sam analyses of poor-prognosis human NE tumors (Pathway Figure Optical Character Recognition, )
Genes: ODC1, SMS, SRM

## PMC2785342__F8
A proposed model for HA-CD44-mediated PKCE activation and Nanog signaling in the regulation of miRNA-21 production, oncogenesis, and chemoresistance in breast tumor cells (Pathway Figure Optical Character Recognition, )
Genes: CD44, DROSHA, NANOG, PDCD4, XIAP

## PMC2662295__F5
TRAF6- and MEKK1-mediated signal for IFNB production in the RLH/IPS-1 signaling pathway (Pathway Figure Optical Character Recognition, )
Genes: FADD, IRF3, TRAF3, TRAF6

## PMC2678743__F1
Modifying skin pigmentation - approaches through intrinsic biochemistry and exogenous agents (Pathway Figure Optical Character Recognition, )
Genes: DCT, TYR, TYRP1

## PMC185249__F4
Signal transduction in the Transforming Growth Factor B(TGFB) family pathway is finely regulated at many levels (Pathway Figure Optical Character Recognition, )
Genes: EGF, NODAL, SKI, SMAD4, SMAD7, TNF

## PMC1168814__F8
The regulation of replication-dependent histone H4 genes at the G1/S phase cell cycle transition via the cyclin E/CDK2/p220/HiNF-P pathway relative to the E2F/pRB pathway (Pathway Figure Optical Character Recognition, )
Genes: CDK2, CDK4, CDK6, DHFR


Collection: PFOCR Pathway Figure Associations 2023
